PMC7838852 F3
Homo sapiens, Enrichr library PFOCR Pathways 2023

Study: PMC7838852
Set type: genes read from a pathway figure of a published paper
Resource: https://pfocr.wikipathways.org/

Genes (27):
- ATF2 (activating transcription factor 2)
- CCND1 (cyclin D1)
- CDC25A (cell division cycle 25A)
- CDC25B (cell division cycle 25B)
- CDKN1A (cyclin dependent kinase inhibitor 1A)
- DLX5 (distal-less homeobox 5)
- DROSHA (drosha ribonuclease III)
- EZH2 (enhancer of zeste 2 polycomb repressive complex 2 subunit)
- FGF21 (fibroblast growth factor 21)
- GADD45A (growth arrest and DNA damage inducible alpha)
- GFAP (glial fibrillary acidic protein)
- IFNAR1 (interferon alpha and beta receptor subunit 1)
- IFNG (interferon gamma)
- IGF1 (insulin like growth factor 1)
- IL27 (interleukin 27)
- LAMP2 (lysosome associated membrane protein 2)
- NELFE (negative elongation factor complex member E)
- PAX7 (paired box 7)
- RBM7 (RNA binding motif protein 7)
- RIPK1 (receptor interacting serine/threonine kinase 1)
- RUNX1 (RUNX family transcription factor 1)
- RUNX2 (RUNX family transcription factor 2)
- SOX10 (SRY-box transcription factor 10)
- TNF (tumor necrosis factor)
- UCP1 (uncoupling protein 1)
- ULK1 (unc-51 like autophagy activating kinase 1)
- ZC3H10 (zinc finger CCCH-type containing 10)
